# Leukocytes, Heart

Organism: Mus musculus
Source: singleCellBase
Tissue: Heart

Markers, PMID 29449267 (1):
Lyz2

Papers: Single-Cell Transcriptome Analyses Reveal Endothelial cells Heterogeneity in Tumors and Changes following Antiangiogenic Treatment
